Gene set: PMC8000459 F3
Species: Homo sapiens
Database: Enrichr library PFOCR Pathways 2023
Study: PMC8000459
Set type: genes read from a pathway figure of a published paper
Resource: https://pfocr.wikipathways.org/

Genes (11):
- RAC1 (Rac family small GTPase 1)
- PLP2 (proteolipid protein 2)
- BTK (Bruton tyrosine kinase)
- PLK2 (polo like kinase 2)
- PTK2 (protein tyrosine kinase 2)
- LYN (LYN proto-oncogene, Src family tyrosine kinase)
- SCHIP1 (schwannomin interacting protein 1)
- RASGRP2 (RAS guanyl releasing protein 2)
- LAT (linker for activation of T cells)
- GP6 (glycoprotein VI platelet)
- PRL (prolactin)
